Organism: Homo sapiens
Source: ChEA3 tissue library, prostate
Content: genes co-expressed with the factor in samples of this tissue

Co-expressed genes (300):
HOXA11, TMEM98, IGHE, PRIM2, RNF185, ABHD16A, CATSPERZ, RHOXF1P1, RP11-903H12.5, RNASE4, ILK, TUBA8, HOXA6, VPS11, LA16C-60G3.6, TRDC, SYNJ2BP-COX16, SMO, SPTLC1P1, SIGLEC9, C6orf47, SASH3, SSPN, FUCA2, IGFBP7,
ABCB1, UPK1A, RP11-215A19.2, EVX1, SCAMP1, NPM1P23, TDH, NRN1L, RP11-756A22.7, RP11-369J21.13, RP11-340E6.1, SMIM2, SIGLEC6, TRIL, RP11-453E17.3, AC009120.3, ORAI3, TSSK2, HCG27, TCP10L, RPSAP41, RP11-536C10.12, LILRA4, RP11-536C10.20, FAM187B2P,
MIPEPP3, RP11-727A23.1, AP002884.2, ARSLP1, IGKJ2, AC007228.8, WFIKKN2, RP11-402G3.5, TRGV5, AP000347.4, RFPL1, RP11-145E5.5, CYP4F24P, GS1-259H13.13, RP11-402G3.3, RAB28P5, SIGLEC17P, AC055876.1, RP11-403P17.5, IGKJ1, AL365273.1, BCRP7, DEFB109D, MRPL42P4, SIGLEC22P,
PAIP2, AP005242.1, RP5-937E21.8, RP11-506K19.1, TMEM139, RP11-303G3.6, RP13-210D15.4, RP11-23J9.6, ZNF512, RP1-172H20.4, REG3A, DEFB131A, IFITM4P, ESRRAP2, RP11-343C2.7, CTD-2649C14.1, PPP1R2P1, CLDN34, GLUD1P6, ALPI, TMEM247, RP11-15B24.3, OR6E1P, AC025263.3, DEFB109B,
WHR1B, RP11-192I24.1, BPIFB9P, HOXA9, AC093063.2, PARP4P3, CSH1, SAA2-SAA4, RP11-433C9.3, RP11-605P22.1, KLF17P2, TRGV1, XX-FW81066F1.2, CDX1, PPP1R2, PFN1P3, RP11-1221G12.2, OR8T1P, RP11-212P7.1, NUPR2, AC073135.8, CICP6, GOLGA2P2Y, RP1-172N19.1, RAB40AL,
RP11-77K12.5, CALHM6, RPL23AP51, CTD-2285G11.1, BMS1P21, RP4-614O4.11, RP11-382B18.5, RP11-586K12.13, CSPG4P5, RP13-33H18.1, AC004381.8, FAM86HP, RBMY2BP, ZCCHC18, DRICH1, RP11-481L19.3, RP11-403F21.4, NINJ2, TSSK1B, CTD-2313N18.7, CTD-2547E10.6, RP11-141C7.2, RP11-141C7.5, RP11-64D22.5, CLCP1,
TZMP1, CSH2, RP11-474N8.9, PPP1R2P4, AC010642.2, AC090774.2, NUP210P3, TEX21P, RP11-407P15.1, ANKFN1, PGA5, LDC1P, RP11-342A23.1, SPDYE18, RP11-697N18.3, EEF1DP2, TRAV8-3, RP11-123K3.4, RP11-23J9.7, AC005779.2, TRGV4, RP11-119D9.4, CCDC33, CYP4A26P, XXBAC-BPG181B23.6,
PTPRQ, HSFY2, INHCAP, IL21, ZNF705A, RP13-228J13.10, AC023908.1, GOLGA8M, TCL1B, ADGRG3, FAM74A3, RP11-404P21.9, RP11-157L3.6, C5orf67, RP11-182J1.14, GPR79P, ATXN3L, GS1-124K5.8, MRPL35P3, IDSP1, GS1-600G8.4, ANKRD62P1, CHMP4A, RP11-403I13.4, CTXN2,
RP1-37E16.12, LGALS9, FGF10, RP11-214K3.25, AC093724.2, RP11-166N6.3, FAM86KP, RP3-370M22.8, PGBD4P3, BMS1P3, RP11-100G15.10, RPL23AP1, OVCA2, HCG22, FAM238A, NOL12, SMURF2P1, LGALS9DP, GPAA1P1, ENPP7P7, OR5AH1P, ENDOU, KCNE5, CCDC175, DEFB109A,
IDI2, RP13-210D15.9, ENPP7P1, RP11-343C2.9, CAPN3, CHST4, RP11-885B4.2, PTCHD3P1, RP11-392E22.5, IMPA1P1, RP11-236F9.2, SPDYE12, OR2A1, RPL13P6, MRPL36, TSTD3P, PYY2, AC092835.2, RP11-844P9.2, AC016582.2, CTB-161M19.2, RP11-727A23.8, RP4-809F18.1, HOXB2, MDP1,
TCAF2P1, UBE2Q2P11, DMBT1, RP11-597A11.4, ANTXRLP1, RP11-795F19.5, ENPP7P3, CBR3, ADIRF, RP11-104G3.2, TRGV2, TBC1D26, GRIFIN, FDPSP7, PRSS51, LMOD1, FAM90A2P, OR5BT1P, FIGNL2, ATE1OSP, PCBP2, FAM86FP, BMS1P7, AP003419.11, RP11-1223D19.1,
RP11-98L5.5, RP11-505K9.4, RP11-96C23.11, TRIM26BP, ADGRE1, OR7E101P, RP11-193F5.4, PTP4A1P6, KRT8P47, DASS-23B5.1, UBE2Q2P6, MRPS31P4, OR7E12P, KIZ, H1-12P, C3orf85, TRBV27, MRPL46, GJC3, OR9K1P, ACOT6, PTMAP3, CCL27, POLR1H, RP11-508N22.9

Transcription factor: HOXA10 (homeobox A10)
